Organism: Danio rerio
Source: ZFIN single-gene phenotypes, by affected structure or process
Aspect: biological process

Genes whose perturbation gives this phenotype (1):
- ccm2 (CCM2 scaffold protein): (arrested) sd2Tg; y1Tg + CRISPR1-ccm2 + CRISPR2-ccm2 + CRISPR3-ccm2 + CRISPR4-ccm2 ZDB-PUB-210521-4

Phenotype: intussusceptive angiogenesis
The formation of new blood vessels as a result of the insertion and extension of lumenal tissue pillars.
Identifier: GO:0002041
Parent terms: is a angiogenesis
